Organism: Danio rerio
Source: FishEnrichr library GO Biological Process GeneRIF Predicted zscore
Set type: genes predicted for the term from their co-expression with genes already linked to it

Genes (97):
rap1aa, ctcf, tdgf1, ncaph, actl6a, pou5f3, cenpw, sox19a, fbl, ptbp1a, panx1a, mych, cxcr4a, sall4, sp5l, nucleolin, cnot8, pip5k1aa, snai1a, prps1a, tbx16, amotl2a, ccnd1, gbx1, dhx16,
stm, esco2, ccne1, metap2b, hdac1, mdm2, ror2, ybx1, dkc1, elavl1a, wnt11, sfrp1a, bmp2b, vrtn, pes1, wee1, vox, id1, slc16a1b, smarca4a, vangl2, arf1, alcamb, brd2a, apela,
dvl2, cyp26a1, nipblb, tbxta, asb11, plrg1, tor1, her7, gpc4, gna13b, nolc1, hcfc1a, slc43a1a, cdk9, ddx27, eif4ebp3l, snu13b, polm, cdt1, hes6, akap12b, rac1a, cdc25b, etv4, sox3,
gspt1l, kri1, pcna, rad21a, cdkn1bb, foxi1, ezh2, gdf3, sae1, sox11b, smo, foxh1, prmt5, snw1, ddx39ab, nusap1, ttk, vgll4l, mapk14a, wdr18, ssrp1a, lbr

Gene set: regulation of lipid biosynthetic process (GO:0046890)
